GO term: interstitial matrix
Species: Rattus norvegicus
Database: Gene Ontology annotations
Description: A type of extracellular matrix found in interstitial connective tissue, characterized by the presence of fibronectins, proteoglycans, and types I, III, V, VI, VII and XII collagens.
Identifier: GO:0005614
Parent terms: is a extracellular matrix
Child terms with annotated genes: gel phase of interstitial matrix (15); solid phase of interstitial matrix (74)
Aspect: cellular component
Evidence codes: IBA biological aspect of ancestor; IDA direct assay; IEA electronic annotation; ISO sequence orthology

Genes annotated directly (6):
- Col14a1 (collagen type XIV alpha 1 chain): is active in, IBA | located in, ISO
- Tnxb (tenascin XB): located in, IEA
- Nepn (nephrocan): located in, IEA
- Igf1 (insulin-like growth factor 1): located in, IDA PMID:15544842
- Kazald1 (Kazal-type serine peptidase inhibitor domain 1): is active in, IBA | located in, IEA; ISO
- Vit (vitrin): is active in, IBA | located in, IEA; ISO

Genes annotated directly: located in, ISO (7):
- C20h6orf15 (similar to human chromosome 6 open reading frame 15)
- Egflam (EGF-like, fibronectin type III and laminin G domains)
- Mamdc2 (MAM domain containing 2)
- Nav2 (neuron navigator 2)
- Smoc2 (SPARC related modular calcium binding 2)
- Tnc (tenascin C)
- Vwc2 (von Willebrand factor C domain containing 2)

Genes annotated directly: located in, IEA; ISO (4):
Adamtsl4, Ccdc80, Ecm2, Vwa1

Further genes annotated to more specific terms (86):
Ccn1, Ccn2, Ccn3, Ccn4, Ccn5, Ccn6, Chadl, Col10a1, Col11a1, Col12a1, Col16a1, Col18a1, Col1a1, Col1a2, Col20a1, Col22a1, Col24a1, Col27a1, Col2a1, Col3a1, Col5a1, Col5a2, Col5a3, Col6a1, Col8a1,
Col9a1, Col9a2, Col9a3, Creld1, Creld2, Dmp1, Efemp2, Eln, Emid1, Emilin1, Emilin2, Emilin3, Epyc, Fbln1, Fbln2, Fbln5, Fbn1, Fbn2, Hapln1, Hapln2, Hapln3, Hapln4, Hspg2, Impg1, Impg2,
Lama1, Loxl3, Loxl4, Ltbp1, Ltbp3, Ltbp4, Lum, Matn1, Matn2, Matn3, Matn4, Mfap1a, Mfap2, Mfap4, Mfap5, Mmrn1, Nyx, Ogn, Optc, Otog, Podn, Pxdn, Slit1, Spock1, Spock2,
Spock3, Tgfbi, Thbs1, Thbs2, Thbs3, Thbs4, Thsd4, Tnn, Tnr, Tspear, Ttc27
